PMC9763427-41598 2022 24790 MOESM4 ESM.xlsx-Down cAMP And Up Antigest-Unnamed 5
Homo sapiens, Enrichr library Rummagene signatures

Study: PMC9763427
Set type: gene sets mined from supplementary tables of open-access papers
Resource: https://rummagene.com/

Labelled up (73):
ASPM, KIF20B, PTPN13, UBE4B, ATP2B4, SOS2, MTMR3, PLEKHA8P1, HEATR1, SYNE2, GULP1, SRPK2, XPOT, SLC7A5, NDC80, RDX, ESRP1, USP6NL, BUB1B, KLF12, CDH6, MAP4, PACSIN2, PKP4, PLEKHA8,
DLGAP5, LARP6, PPP3CB, ARMH4, GLO1, CREB5, ARHGEF2, VLDLR, ECPAS, ANKRD11, PREX2, PRKCA, GRB10, BMPR2, RNF2, CDH2, CEP170, RBFOX2, SPIN1, LMNB1, SETBP1, CLCN6, CCNG2, NF1, TSC22D3,
IKZF5, TMEFF1, ZNF326, HIPK1, CDK19, CNOT7, HMGB3, MSANTD3-TMEFF1, CHAC1, TFE3, DAAM1, BCL9, PPM1B, ACOX1, DLG1, SLC6A9, DOP1B, FAM13B, CENPE, PGM5, SENP7, TTC28, QKI
